NEUROD1 (neuronal differentiation 1) (part 6 of 6)
Homo sapiens, UniBind robust binding sites

Method: ChIP-seq peaks with a well-placed motif match, within 1000 bases of a transcription start site; from most of the collection's experiments

Genes with a site, most supported first, continued:
MTM1, SLC6A8, ABCD1, BCAP31, L1CAM-AS1, ENSG00000284987, HCFC1-AS1, HCFC1, TMEM187, FLNA, AC245140.3, EMD, RPL10, AC245140.2, PLXNA3, DKC1, FUNDC2, VBP1, SPRY3, TMLHE, UTY, NLGN4Y, TTTY14, TXLNGY, BCORP1,
EIF1AY, TTTY10, RNU6-1314P
